# response to mitochondrial depolarisation (GO:0098780)

Organism: Mus musculus
Source: miEAA, GO Annotations indirect mature

microRNAs (17):
- mmu-miR-106a-5p
- mmu-miR-142a-5p
- mmu-miR-149-5p
- mmu-miR-15a-5p
- mmu-miR-17-5p
- mmu-miR-20a-5p
- mmu-miR-26a-5p
- mmu-miR-297a-5p
- mmu-miR-3058-5p
- mmu-miR-3064-3p
- mmu-miR-30e-5p
- mmu-miR-324-3p
- mmu-miR-541-5p
- mmu-miR-665-3p
- mmu-miR-693-5p
- mmu-miR-9-5p
- mmu-miR-93-5p
